Organism: Rattus norvegicus
Source: Reactome, Enrichment Map gene sets
Note: members projected from human orthologs

Genes (5):
Cidea, Cidec, Fitm1, Fitm2, Hsd17b13

Pathway: Lipid particle organization
Identifier: 10186759
